copper ion homeostasis
Pseudomonas aeruginosa PAO1, Gene Ontology annotations

Any process involved in the maintenance of an internal steady state of copper ions within an organism or cell.

Identifier: GO:0055070
Parent terms: is a monoatomic cation homeostasis; is a inorganic ion homeostasis
Child terms with annotated genes: intracellular copper ion homeostasis (1)
Aspect: biological process
Evidence codes: IBA biological aspect of ancestor

Genes annotated directly (2):
- PA1549 (cation-transporting P-type ATPase): involved in, IBA
- PA3920 (metal transporting P-type ATPase): involved in, IBA

Further genes annotated to more specific terms (1):
pcoB
